PMC4052206 F6
Homo sapiens, Enrichr library PFOCR Pathways 2023

Study: PMC4052206
Set type: genes read from a pathway figure of a published paper
Resource: https://pfocr.wikipathways.org/

Genes (19):
PSMB9, LST1, IRF1, GBP6, C1QB, GBP4, SP100, CD40, HLA-DRB1, PSMB8, GBP9, SOD2, IFNG, C1QA, GBP10, RELA, GBP11, ICOS, CIITA
